Organism: Homo sapiens
Source: Harmonizome dataset DisGeNET Gene-Disease Associations
Set type: disease
Association: gene-disease associations curated from genetic association studies
Measurement: genetic association by data aggregation from genome-wide association and other genetic association studies

Genes (83):
AHSA1, AIMP2, APC, APOE, ATP12A, ATP4A, BMP4, CCL2, CCL5, CDH1, CDX2, CLDN3, CLDN4, CLOCK, CRK, CRY1, CTNNB1, CXCL8, CXCR1, CXCR2, CYLD, CYP2C19, DAPK1, DKK1, ECI1,
EDN1, EGFR, EPAS1, ESR1, F11R, GAST, GHR, GRAP2, GSTM1, GSTM2, GSTP1, GSTT1, HMOX1, HPGDS, HRH2, IGF1, IGF2, IGFBP3, IL10, IL12B, IL13, IL19, IL1B, IL1RN, IL2,
IL23A, IL33, IL36RN, IL5, IL6, KCNH2, LEP, LTA, MAPK1, MAPK14, MLN, MMP3, MT-CO2, MTHFR, MYO9B, OCLN, PIK3CA, PIK3CB, PIK3CD, PIK3CG, POLDIP2, PSMB9, PTGES, PTGS2, RNF19A,
SOD1, TJP1, TLR2, TNF, VDR, VIP, XRCC1, ZEB1

Set: Peptic Esophagitis
Link: https://www.disgenet.org/browser/0/1/0/C0014869
